Organism: Homo sapiens
Source: Enrichr library Rummagene kinases
Set type: gene sets mined from supplementary tables of open-access papers
Resource: https://rummagene.com/

Genes (11):
- CSF1R (colony stimulating factor 1 receptor)
- CYP1B1 (cytochrome P450 family 1 subfamily B member 1)
- ERCC1 (ERCC excision repair 1, endonuclease non-catalytic subunit)
- FBXW7 (F-box and WD repeat domain containing 7)
- HNF1A (HNF1 homeobox A)
- KIT (KIT proto-oncogene, receptor tyrosine kinase)
- MTHFR (methylenetetrahydrofolate reductase)
- NOTCH1 (notch receptor 1)
- RB1 (RB transcriptional corepressor 1)
- STK11 (serine/threonine kinase 11)
- UGT1A1 (UDP glucuronosyltransferase family 1 member A1)

Gene list: PMC6218404-Table 1.DOCX-1-AKT1 AKT1
Study: PMC6218404
